increased level of iron ion starvation-induced proteins during glutathione starvation
Schizosaccharomyces pombe, PomBase single-locus phenotype annotations

A cell phenotype observed in the vegetative growth phase of the life cycle in which the amount of protein encoded by genes normally induced during iron ion starvation measured in a cell is higher than normal when the cell is subject to glutathione starvation.

Identifier: FYPO:0005653
Synonyms: increased level of iron ion depletion-induced proteins during glutathione starvation; increased level of iron ion deprivation-induced proteins during glutathione starvation; increased level of iron ion starvation-induced proteins during cellular response to glutathione starvation; increased level of iron ion starvation-induced proteins during glutathione starvation during vegetative growth
Parent terms: is a increased level of iron ion starvation-induced proteins

Genes whose perturbation gives this phenotype (1):
- gcs1 (glutamate-cysteine ligase Gcs1): gcs1delta (deletion, transcript expression level) PMID:25806539
